# digestive tract development

Organism: Canis lupus familiaris
Source: Gene Ontology annotations
Aspect: biological process
Evidence codes: IBA biological aspect of ancestor; IEA electronic annotation; ISS sequence or structural similarity

The process whose specific outcome is the progression of the digestive tract over time, from its formation to the mature structure. The digestive tract is the anatomical structure through which food passes and is processed.

Genes annotated directly (6):
- CDX1 (caudal type homeobox 1): involved in, IBA
- CDX2 (caudal type homeobox 2): involved in, IBA
- CDX4 (caudal type homeobox 4): involved in, IBA
- CHD8 (chromodomain helicase DNA binding protein 8): involved in, IBA; IEA
- KIT (KIT proto-oncogene, receptor tyrosine kinase): involved in, ISS; IEA
- NIPBL (NIPBL cohesin loading factor): involved in, IBA; IEA

Genes annotated directly: involved in, IEA (5):
CLMP COBL FOXF1 NKX2-6 NPR2

Further genes annotated to more specific terms (30):
- AGR2 (anterior gradient 2, protein disulphide isomerase family member)
- CBFA2T2 (CBFA2/RUNX1 partner transcriptional co-repressor 2)
- CCDC40 (coiled-coil domain 40 molecular ruler complex subunit)
- CHRD (chordin)
- CXCL8 (C-X-C motif chemokine ligand 8)
- DACT1 (dishevelled binding antagonist of beta catenin 1)
- DNAAF1 (dynein axonemal assembly factor 1)
- DNAAF19 (dynein axonemal assembly factor 19)
- EDNRB (endothelin receptor type B)
- EPHB3 (EPH receptor B3)
- FOXE1 (forkhead box E1)
- ID2 (inhibitor of DNA binding 2)
- KCNQ1 (potassium voltage-gated channel subfamily Q member 1)
- NPHP3 (nephrocystin 3)
- PCSK5 (proprotein convertase subtilisin/kexin type 5)
- PDGFRA (platelet derived growth factor receptor alpha)
- PERCC1 (proline and glutamate rich with coiled coil 1)
- PKDCC (protein kinase domain containing, cytoplasmic)
- RARRES2 (retinoic acid receptor responder 2)
- SALL1 (spalt like transcription factor 1)
- SFRP5 (secreted frizzled related protein 5)
- SIX2 (SIX homeobox 2)
- SMO (smoothened, frizzled class receptor)
- SOX11 (SRY-box transcription factor 11)
- SOX17 (SRY-box transcription factor 17)
- STRA6 (signaling receptor and transporter of retinol STRA6)
- TGFB2 (transforming growth factor beta 2)
- TNF (tumor necrosis factor)
- WNT11 (Wnt family member 11)
- YAP1 (Yes1 associated transcriptional regulator)

Identifier: GO:0048565
Parent terms: is a tube development; is a animal gross anatomical part developmental process; part of digestive system development
Child terms with annotated genes: ectodermal digestive tract development (1); midgut development (2); enteric smooth muscle cell differentiation (1); digestive tract morphogenesis (15); embryonic digestive tract development (14); pharynx development (3); intestinal epithelial cell differentiation (3); hindgut development (1); stomach development (2); determination of digestive tract left/right asymmetry (4)
